Structure: B.arapp
Species: Caenorhabditis elegans
Database: Alliance of Genome Resources curated wild-type expression
Description: post-embryonic cell of pedigree B.arapp
Identifier: WBbt:0007066
Parent terms: is a post-embryonic cell

Genes expressed here (1):
- lin-29 (C2H2-type domain-containing protein;Zinc finger transcription factor lin-29): (Nematoda Life Stage, immunohistochemistry) PMID:9986728
